clonic seizures
Mus musculus (genes given as human orthologs), Harmonizome dataset MPO Gene-Phenotype Associations

increased number or decreased threshold for the induction of a seizure characterized by unilateral or bilateral rhythmic jerking movements of the arms and legs caused by alternating contraction and relaxation of muscle (Mammalian Phenotype Ontology, MP_0003996)

Link: http://www.informatics.jax.org/searches/Phat.cgi?id=MP:0003996
Set type: phenotype
Association: gene-phenotype associations from phenotyping studies of knockout mice
Measurement: association by various assays depending on phenotype

Genes (13):
ARX BSN CACNA1A CACNB4 CHRNA4 GABBR1 GABBR2 LGI1 MYO5A PCMT1 SCN1A SLC13A1 SPTBN2
